# PMC11046693-pnas.2320938121.sapp.pdf-110-SP110_SP110

Organism: Homo sapiens
Source: Harmonizome dataset Rummagene Transcription Factor Associations 2026
Set type: transcription factor
Association: gene-transcription factor associations from automated text-mining of biomedical literature
Measurement: association by text-mining

Genes (37):
TAP2, STAMBPL1, SYNJ2BP, TACR2, SV2C, STK3, SYT15, SYTL5, SPTBN5, SUSD6, STAT1, SPAG17, SP140, TACR1, TAPBPL, SP140L, TBX15, TAPBP, ST6GALNAC2, STAT5A, SULF1, SSTR2, STAT3, STAT4, STOX1,
STX11, SQOR, STING1, STEAP4, SPINK5, SP5, STARD8, SPOCK3, TAP1, SRPX, STAT2, SPTLC3

Study: PMC11046693
